Organism: Gallus gallus
Source: Gene Ontology annotations
Aspect: molecular function
Evidence codes: IEA electronic annotation

Genes annotated directly (1):
- AMD1: enables, IEA

GO term: adenosylmethionine decarboxylase activity
Catalysis of the reaction: S-adenosyl-L-methionine + H+ = S-adenosylmethioninamine + CO2.
Identifier: GO:0004014
Synonyms: adenosyl methionine decarboxylase activity
Parent terms: is a carboxy-lyase activity
